# decreased level of amino acid biosynthesis gene mRNA during vegetative growth

Organism: Schizosaccharomyces pombe
Source: PomBase single-locus phenotype annotations

A cell phenotype observed in the vegetative growth phase of the life cycle in which the amount of one or more amino acid biosynthesis RNAs measured in a cell is lower than normal (i.e. lower than observed in wild-type cells). Amino acid biosynthesis RNAs are transcribed from genes whose products are involved in amino acid biosynthetic processes.

Genes whose perturbation gives this phenotype (1):
- zrt1 (high-affinity Zn(2+) transporter Zrt1): zrt1-W141->stop (partial_amino_acid_deletion, Not assayed or wild type, transcript expression level) PMID:18203864

Identifier: FYPO:0004713
Synonyms: decreased level of amino acid biosynthesis gene RNA during vegetative growth; decreased level of amino acid biosynthesis gene transcripts during vegetative growth; reduced level of amino acid biosynthesis gene mRNA during vegetative growth
Parent terms: is a decreased RNA level during vegetative growth
